PMC9899888-DataSheet 1.csv--AS-Up DN-Down
Homo sapiens, Enrichr library Rummagene signatures

Study: PMC9899888
Set type: gene sets mined from supplementary tables of open-access papers
Resource: https://rummagene.com/

Labelled up (24):
- HNMT (histamine N-methyltransferase)
- CD84 (CD84 molecule)
- TNFSF8 (TNF superfamily member 8)
- EPHB4 (EPH receptor B4)
- MTSS1 (MTSS I-BAR domain containing 1)
- G0S2 (G0/G1 switch 2)
- HLA-DRB1 (major histocompatibility complex, class II, DR beta 1)
- SLC39A8 (solute carrier family 39 member 8)
- CARD10 (caspase recruitment domain family member 10)
- SEMA6A (semaphorin 6A)
- VEGFA (vascular endothelial growth factor A)
- CYTH4 (cytohesin 4)
- TACR1 (tachykinin receptor 1)
- SOCS3 (suppressor of cytokine signaling 3)
- SCD (stearoyl-CoA desaturase)
- ADGRF5 (adhesion G protein-coupled receptor F5)
- AIF1 (allograft inflammatory factor 1)
- HLA-DRB4 (major histocompatibility complex, class II, DR beta 4)
- HLA-DRB5 (major histocompatibility complex, class II, DR beta 5)
- SLCO2B1 (solute carrier organic anion transporter family member 2B1)
- THY1 (Thy-1 cell surface antigen)
- IL1RN (interleukin 1 receptor antagonist)
- HLA-DRB3 (major histocompatibility complex, class II, DR beta 3)
- MAN1C1 (mannosidase alpha class 1C member 1)
